GO0044456 synapse part
Mus musculus, miEAA, miRWalk GO mature

microRNAs (8):
- mmu-let-7b-5p
- mmu-miR-124-3p
- mmu-miR-17-5p
- mmu-miR-19b-3p
- mmu-miR-223-3p
- mmu-miR-24-3p
- mmu-miR-34b-5p
- mmu-miR-9-5p
